Organism: Homo sapiens
Source: Enrichr library Enrichr Users Contributed Lists 2020
Set type: gene lists contributed by users
Resource: https://maayanlab.cloud/Enrichr

Genes (574):
IL2RA, PASK, TRAV13-1, FCGR3A, IFNA6, PLCH2, GFI1, CD3E, CD6, HK3, IFI44L, DGKA, RYR1, CYP27B1, TPSB2, FCN2, TEC, MS4A6A, ZNF324, SLC2A6, BHLHE41, IL5, CD38, CCL4L2, TBX21,
SPIB, KIR3DL1, MSC, RASA3, HPGDS, MEP1A, MICAL3, PRR5L, FCER2, NPL, CDHR1, TNFRSF10B, NPAS1, CDK6, KCNA3, ZNF286A, RASSF4, TLR7, CRISP3, IL4, PTPRG, CST7, ST6GALNAC4, TRPM4, CD8B,
SIGLEC6, TRB, REPS2, EPB41, UGT1A10, CD79A, ANKRD55, MXD1, CCR5, SERGEF, STAP1, ETV3, PRF1, KLRK1, TNFRSF10C, HCK, IL9, CD244, SLC7A10, VNN1, P2RY2, BIRC3, PBXIP1, APOBEC3B, SIRPG,
ATP8B4, CD2, GNG7, HTR2B, SLC12A1, MNDA, PDE6C, EBI3, SIGLEC24P, NOX3, BARX2, DUSP2, UBASH3A, TYR, LTA, LIME1, FRMD4A, SLAMF8, CD69, SLCO5A1, TNIP3, TNFRSF17, RALGPS2, WNT7A, PNOC,
PDCD1LG2, IFNA8, FCGR2B, CD40LG, CLEC2D, BRSK2, MAP3K13, MS4A1, VILL, KIR2DL4, BMP2K, TRAV12-3, TNFAIP6, CCL5, PLEKHG3, CCR10, DSC1, ADAM28, CYP27A1, CCL3L3, CD72, IFNA7, LAIR2, NFE2, NTRK1,
STXBP6, APOL4, IL3, CXCL2, ORC1, FCGR2C, P2RY13, PTPRCAP, GYPB, KIR2DL5B, SIK1, BPI, GSTT1, CR2, CD28, KIR2DL3, MAK, ACHE, CXCL13, FCRL2, IFNA17, TLR8, HAL, TRAV13-2, SIRPB1,
SSX1, CXCL10, SIGLEC1, KCNG2, LEF1, CD8A, PPFIBP1, CD22, LAMP3, CCR2, GIPR, PTGER2, SSX4, ANGPT4, CTLA4, MMP9, CCL4L1, IGSF6, BEND5, RAB27B, REN, KLRC1, MEFV, APOL1, BFSP1,
RGS1, IGHD, MAP9, CXCR1, BST1, UGT1A7, TNFRSF11A, PADI4, CSF3R, CD70, CD86, CTSW, IFNA1, EPN2, TMEM156, KLRC4-KLRK1, GALR1, CD1D, IL4R, NCF2, PVRIG, NR4A3, TRBC2, SLC15A3, MANEA,
CD247, BRAF, CA8, TEP1, CCL17, CCL1, AIF1, LILRB2, KLRC4, FASLG, SIT1, TRA, MGAM, IFNA5, FLT3LG, TRAV12-2, CD19, NIPSNAP3B, CLEC10A, IL7R, CTSG, SKAP1, LTC4S, SKA1, IL33R,
TSHR, RCAN3, IGHE, KIR2DS3, LILRA4, IL21, HOXA1, SH2D1A, CDH12, CD8B2, PMCHL1, AMPD1, TCL1A, PRG2, KIR3DL3, SP140, CRYBB1, FAM174B, IFNA21, LILRA6, PTGIR, EGR2, FPR3, BCL2A1, ZNF333,
MROH7, SSX8P, RSAD2, APOBEC3F, DPP4, FOSB, ADAMTS3, PLEKHF1, PLA2G7, TNFSF14, SPOCK2, HRH1, CCR7, SSX9P, BANK1, IL1A, KIR2DL2, MBL2, PLA1A, ARHGAP22, ZNF286B, OSM, CCL3L1, APOL2, SSX7,
CD7, NKG7, NMBR, EPHA1, PAQR5, KIR3DS1, GPR19, RENBP, COL8A2, NLRP3, GPR65, CD96, KIR2DS5, ZNF324B, IL17A, P2RY10, PCDHA5, TMEM255A, KIR2DS4, CD33, CFP, CD40, SELL, IFNG, SLAMF1,
ASGR2, BCL11B, HDC, LILRB5, LCK, GPR183, ZNF136, CCL8, NCR3, CXCL11, HHEX, HPSE, NIPSNAP3A, FCGR2A, NAALADL1, C5AR1, IFNA14, ICA1, ALOX15, ST8SIA1, CHST7, SEC31B, IGHM, CEACAM21, CD27,
DEPDC5, P2RY14, AQP9, SSX5, FRK, LY9, CLEC4A, MAP4K2, CCL20, CD300A, RPL10L, CCR6, UGT1A8, GPR171, QPCT, KIR2DS2, APOL3, GZMK, TRAT1, DACH1, P2RX5, LILRA1, SAMSN1, CAMP, KLRD1,
LILRA2, TRAC, CPA3, APOL6, CASP4, IL12RB2, IL2RB, IL1B, HLA-DOB, DHX58, PTGDR, SSX6P, SP140L, FZD3, ETS1, APOBEC3D, RNASE6, BACH2, ACAP1, TNFRSF10D, IRF8, LILRB1, MZB1, CD209, GRAP2,
ABCB9, FZD2, IFNA10, KYNU, CXCL6, ZBTB10, KIR2DS1, DHRS11, MAP4K1, PDCD1, MYB, C5AR2, TRAV9-2, FPR1, TREML2, UGT1A9, CDC25A, CD180, SLC12A8, TRAF4, MS4A6E, PYHIN1, IL7, CCND2, SMPD3,
TRBC1, LHCGR, EFNA5, FCER1A, IL12B, RGS13, ASGR1, PMCH, CCR3, FLVCR2, TXK, CXCR2, CD80, ADRB2, ZFP36L2, FCN1, TREM2, ST3GAL6, GAL3ST4, PGLYRP1, CLEC7A, IL18RAP, KIR2DL5A, HIC1, CXCL9,
MMP25, IFNA16, CMA1, CXCL3, NME8, P2RX1, LAG3, KLRB1, APOBEC3G, APOBEC3H, DPEP2, ZBTB32, IFNA4, CD3G, GZMA, BLK, FRMD8, IGKC, IL18R1, CASP5, MS4A3, EAF2, PDK1, CD37, TTC38,
SOCS1, PIK3IP1, KIR3DP1, HNMT, FRMD8P1, KIR3DL2, CXCR6, RASGRP2, FCGR3B, SSX3, CXCR5, GZMM, COLQ, GYPA, FFAR2, ZAP70, ICOS, FAM124B, CCL4, ABCB4, ITK, C3AR1, DAPK2, WNT5B, CD4,
DCSTAMP, CCL22, CCL18, SIGLECL1, HLA-DQA1, GPC4, RNASE2, CCL2, RASGRP3, FPR2, TCF7, GZMB, GZMH, KLRG1, HLA-DQA2, CHST15, CRTAM, PAX7, TNFRSF4, SSX2, CCL23, CD79B, SSX2B, TGM5, ZBP1,
SSX4B, FOXP3, STEAP4, CXCL5, CD68, TRPM6, CSF1, CLCA3P, KIR2DP1, MAST1, TRAV12-1, TREM1, CCL15, IFNA2, LY86, ARRB1, KIR2DL1, CCL7, SCN9A, LST1, AIM2, FES, MARCO, MAN1A1, RNASE3,
UPK3A, TRDC, VPREB3, CDA, TRIB2, GGT5, SPAG4, IFNA13, BCL7A, HESX1, S1PR5, CHI3L1, PPBP, ACP5, GPR18, LAIR1, MMP12, LILRA3, IDO1, MS4A2, CD3D, DENND5B, SMPDL3B, CCL3, CD5,
ADAMDEC1, CCL19, GYPE, CSF2, TNFRSF10A, ELANE, TNFRSF13B, CREB5, PKD2L2, NTN3, GPR25, RRP12, NOD2, IL5RA, FBXL8, PMCHL2, TPSAB1, RRP9, TLR2, LTB, CD160, ALOX5, LAT, CXCL1

Gene list: Differentially expressed genes in peripheral blood mononuclear cells.
